GCHFR
Homo sapiens, Harmonizome dataset Pathway Commons Protein-Protein Interactions

GTP cyclohydrolase I feedback regulator. GTP cyclohydrolase I feedback regulatory protein binds to and mediates tetrahydrobiopterin inhibition of GTP cyclohydrolase I. The regulatory protein, GCHFR, consists of a homodimer. It is postulated that GCHFR may play a role in regulating phenylalanine metabolism in the liver and in the production of biogenic amine neurotransmitters and nitric oxide. [provided by RefSeq, Jul 2008] (NCBI Entrez Gene Database, 2644)

Link: http://www.ncbi.nlm.nih.gov/gene/2644
Set type: interacting protein
Association: protein-protein associations from low-throughput or high-throughput protein-protein interaction data
Measurement: association by data aggregation

Genes (3):
MYC HNF4A GCH1
